# renal duct

Organism: Danio rerio
Source: FishEnrichr library Phenotype GeneRIF Predicted zscore
Set type: genes predicted for the term from their co-expression with genes already linked to it

Genes (63):
abrab, agtpbp1, ahi1, ahr2, aldh1a2, ar, atp1a1a.1, atp1a1a.5, atp1b1a, cdc14aa, cdkl1, cep131, cep72, cetn4, cfap53, clcn2b, crb1, cxcl12a, cyp11a1.2, daw1, ddc, dhh, dmrt1, dnaaf4, drc4,
dzip1l, ehd1b, epas1b, erbb3b, foxj1a, gsdf, hnf1ba, hoxb8a, ift88, il6st, itgb8, kif17, lrp2a, macf1a, mul2, myo1cb, nqo1, oc90, odad3, pax8, pgr, piwil1, ppargc1a, ppp3ca, prok2,
rab6a, rbp3, ren, rnf213a, slc12a3, slc26a6l1, slc4a2a, slc9a3.2, stc1l, stk36, sycp1, ttll3, wnk1b
